# thyroid dyshormonogenesis 4

Organism: Danio rerio
Source: Alliance of Genome Resources disease annotations
Evidence codes: IEA electronic annotation

A familial thyroid dyshormonogenesis that has material basis in homozygous or compound heterozygous mutation in IYD on chromosome 6q25.1.

Associated genes (1):
- iyd (iodotyrosine deiodinase): implicated via orthology, IEA based on IYD (Hsa)

Identifier: DOID:0112188
Synonyms: congenital hypothyroidism due to dyshormonogenesis 4; deiodinase deficiency; genetic defect in thyroid hormonogenesis 4; iodotyrosine dehalogenase deficiency; IODOTYROSINE DEIODINATION DEFECT; IYD-related condition
Parent terms: is a autosomal recessive disease; is a familial thyroid dyshormonogenesis
